# plasma cell

Organism: Homo sapiens
Source: TISSUES (Jensen lab), knowledge channel; confidence from 1 to 5
Aspect: BrendaTissueOBO

A terminally differentiated cell of the B lymphocyte lineage that produces antibodies; plasma cells are oval or round with extensive rough endoplasmic reticulum, a well-developed Golgi apparatus, and a round nucleus having a characteristic cartwheel heterochromatin pattern.

Genes annotated directly: confidence 4, UniProtKB-RC (280):
A1BG, A2M, ACAN, ACE, ADAMDEC1, ADAMTS13, ADAMTSL4, ADGRF5, ADGRG6, ADGRL4, AFM, AGT, AHSG, ALCAM, AMBP, ANGPTL3, ANGPTL6, ANPEP, AOC3, APCS, APMAP, APOA2, APOB, APOC2, APOC4,
APOD, APOF, APOH, APOL1, APP, ASAH1, ASGR2, ATP13A1, ATRN, AZGP1, B2M, B3GNT2, BCAM, BCHE, BST1, BTD, C1QA, C1R, C1RL, C1S, C2CD3, C3, C4A, C4BPA, C4BPB,
C5, C6, C7, C8A, C8B, C9, CA11, CACNA2D1, CD109, CD14, CD163, CD44, CDH13, CDH5, CDH6, CDHR5, CEACAM1, CETP, CFAP95, CFB, CFH, CFHR1, CFI, CFP, CHL1,
CHST7, CLEC12A, CLEC3B, CLU, CNDP1, CNTN1, CNTN2, CNTN3, CNTN4, COL6A3, CP, CPB2, CPN2, CPNE9, CPQ, CSF1R, CSPG4, CTSD, CTSL, CWC27, DBH, DEFB1, DPEP2, DPP4, DSC2,
DSG2, ECM1, ENPEP, ENTPD5, ERAP2, F11, F12, F13A1, F13B, F2, F5, F8, FAP, FAT2, FCGBP, FCN2, FCN3, FETUB, FGA, FGB, FGFR1, FGG, FGL2, FLT4, FN1,
FREM2, FSTL1, GAA, GOLM1, GPLD1, GUSB, GXYLT1, H3BML4_HUMAN, HABP2, HEG1, HGFAC, HP, HPX, HRG, HSPG2, HYOU1, ICAM1, ICAM2, ICAM3, ICOSLG, IGFALS, IGFBP3, IGFBP5, IHH, IL1RN,
IL6ST, ITGA1, ITGA2B, ITGB1, ITGB2, ITGB3, ITGB4, ITIH1, ITIH2, ITIH3, ITIH4, JAM2, JCHAIN, KERA, KIT, KLKB1, KNG1, L1CAM, LAMA2, LAMB1, LAMC1, LAMP1, LAMP2, LCAT, LCN2,
LDLR, LEPR, LGALS3BP, LIPG, LPAR4, LRG1, LRP1, LUM, LYVE1, MAN2A1, MARCO, MASP1, MBL2, MDGA1, MDK, MEGF8, MERTK, MFAP4, MINPP1, MMRN1, MMRN2, MPO, MST1, NCAM1, NECTIN1,
NEO1, NIPA1, NRCAM, NRP1, NTRK2, OLFM1, OPTC, ORM1, ORM2, PAMR1, PCYOX1, PGLYRP2, PIGR, PLTP, PLXDC2, PLXNB1, PLXND1, PON1, PON3, POSTN, PRG4, PROC, PROS1, PTGDS, PTN,
PTPRF, PTPRG, PTPRJ, PTPRM, PTPRS, PTPRZ1, PVR, PZP, QSOX1, RIPOR2, RNASE4, ROBO4, SAA4, SELENOP, SELL, SEMA4B, SERPINA1, SERPINA10, SERPINA3, SERPINA4, SERPINA5, SERPINA6, SERPINA7, SERPINC1, SERPIND1,
SERPINF1, SERPINF2, SERPING1, SHBG, SHH, SIRPA, SIRPB1, SLC3A2, SOD3, SPARCL1, SUSD2, TAS2R14, TASOR, TCN1, TF, TFPI, TFRC, TGFB1, THBS1, TIMP1, TNC, TNN, TTR, UGT2B10, VASN,
VCAM1, VNN1, VNN2, VTN, VWF

Identifier: BTO:0000392
Parent terms: part of bone marrow; part of bone marrow cell
